Set: ZFP42
Species: Homo sapiens
Database: Harmonizome dataset JASPAR Predicted Human Transcription Factor Targets 2025
Description: ZFP42 zinc finger protein.  (NCBI Entrez Gene Database, 132625)
Link: https://ncbi.nlm.nih.gov/gene/132625
Set type: transcription factor
Association: target gene-transcription factor associations predicted using known transcription factor binding site motifs
Measurement: association by computational motif search

Genes (2500):
H3C7, H4C15, KRTAP16-1, H2BC4, PRR20E, TBC1D17, SLC39A13-AS1, SLPI, KRTAP10-11, TSPY10, ENOSF1, LY75-CD302, IL1RN, LGALS3, ZDHHC11B, H2AC11, KRTAP4-5, PPIAL4E, GEMIN4, KRTAP29-1, FAM25G, ENTHD1, TEX35, ETDC, SMARCAL1,
CPSF6, MAP4K2, BSCL2, RPS27, KRTAP11-1, TLE6, SASH3, ALPP, KRTAP1-1, CCM2, MCM7, TNFSF8, KRTAP1-3, SH2D4B, MYO1E, FMNL3, NKX2-4, MIPEP, TPGS1, ODAD3, ACSM3, ZIM2, PEG3, OR10W1, XRRA1,
SPCS2, TAS2R10, CT45A8, EHF, ARPC3, MAPRE2, HOMER2, POLGARF, VAMP7, SLC7A13, MCM3, CHRFAM7A, MMP12, RTP1, NEK9, DHX34, CHMP4C, TSPO, NBPF10, YJU2, GLYAT, DPH2, TLR9, GZMH, SYCE1L,
LTBP3, PINX1, CMC4, CCDC197, VDAC2, PEMT, MOCOS, SUMO2, ZNF212, LGALS7B, CHGA, MFAP5, LUM, SAMD7, NANOS2, FUBP3, MMS22L, GALNT2, SERPINA9, PPIAL4G, PPIAL4H, KRTAP1-5, HSPB2, HEPHL1, ACER1,
OC90, HSFX4, FAM81A, MINDY4, LINC02762, MIA3, PCIF1, PCNX1, PTBP1, TYW2, COX20, CLPB, RPL13A, CHD6, COPS3, MICALL1, TRIML1, ATP5MG, GOSR1, LRRC74A, ANGEL1, SHLD1, COG1, VBP1, DOLPP1,
ADRA1D, CORO7-PAM16, ACTR5, MPDU1, DNAJB7, ZNF260, ALDH1A2, KRT12, N4BP2L2, WSB2, PCBP1, KYAT1, SPAM1, LYSMD3, ADGRV1, TOMM7, COMMD10, MOV10L1, BRCC3, TRA2A, SNX19, LZTFL1, DEFB104B, DDX6, KIF20B,
C1QTNF3, CLDN3, PSMB1, NUCKS1, SELENOP, MED12, CPSF7, SDHAF2, OR51I1, STEAP3, VEZF1, PLAU, THRA, PROC, MPP4, ZNF706, RBM39, TAAR5, CD46, SLC25A35, NUDT10, IGF2, CR2, LNX1, ZNF487,
SRP72, ACMSD, DDX17, ANXA8L1, PPP3R1, ENTPD5, BBOF1, SLC36A3, TOMM5, CEP126, ALG10B, NCF4, KAT2A, JUN, DMAP1, FGG, GPR179, OR13J1, TRPC7, GDE1, HDX, MCC, SH3TC2, BLK, TEX30,
LRRC37A3, CD1E, EGFL7, KRTAP10-1, CCAR2, SP140L, TEX13C, TBCA, H3C13, TMEM31, PRPS1L1, SMIM22, SEPTIN12, PTTG2, PRR16, KCNK10, SLC2A13, MSL1, OR2B3, PHGDH, NR4A2, PJA2, RPL36AL, CD244, GCNT1,
STX17, SSH1, PDHA1, ULK4, SMIM46, PPP1R18, RFPL2, MYOF, AMOTL1, MC4R, ATRN, SCGB2A1, FMO4, FSD2, ARHGEF19, TFIP11, PSMF1, SLC48A1, TSPYL6, RANBP3L, ASF1B, CPAMD8, DDX19B, AARS1, PYCARD,
VPS26B, GPC2, KRTAP26-1, RSL24D1, KCNJ15, ZBTB48, TDO2, GSX2, GRAMD1B, LALBA, ITGA1, PELO, PNPLA4, MBNL1, ATAT1, ZNF469, KDELR2, PPP2CA, IFNA6, PHKA2, RNASE12, NPIPA6, TTC21B, TSSK2, OR10AD1,
L3MBTL3, S100P, PRRC1, SMIM36, SLC6A4, ZNF486, ERCC5, CKAP2, DKK2, BOD1L2, DOK1, TMSB15C, NLRP4, PNKD, PPIAL4D, ARL6IP4, RANBP2, LHFPL2, KHDC1L, SYNM, DDX59-AS1, NANOS1, USP29, CIMAP2, FFAR2,
LMAN1L, SFXN4, SNRNP40, KRABD4, NUBP2, HARBI1, HAT1, IDS, RP9, MGAT5, TMEM247, VCAM1, MED4, SHOC2, PTPN20, CLCA1, KRTAP4-6, OR5M3, GLT6D1, BEND2, PTP4A3, PRTFDC1, NOP53, RPN1, PHB2,
EMG1, RHOF, CCDC174, TTC17, SCN11A, WDR48, TVP23C-CDRT4, FAM117A, SCGB1C2, CSNK2A3, SLC7A7, MRPL52, KAT7, KIAA1143, PICALM, HNRNPCL3, RAB39B, SLC35F4, MRPL35, MMADHC, FMC1-LUC7L2, RGS22, TXNDC15, RIMBP2, SPRYD4,
ACTBL2, KPTN, CCDC71L, IQCJ-SCHIP1, HNRNPCL1, PGAM4, CCDC186, SLC47A2, HNRNPCL4, RNF121, SV2A, TMEM235, BCL2L1, KRTAP10-6, ASTE1, TMEM126A, RNASE3, BUD23, CPNE6, CA6, MAN1B1, ENSA, GPR137, ASPRV1, H2AB2,
HCAR2, PRDX5, CYB561A3, APLP1, KRTAP10-2, NLRP1, SPDYE8, IQCF1, TTR, DUSP13B, BBS10, LGI1, CLEC4D, SLC38A1, SNTN, CPNE1, TTC9C, SLC35G5, ZNF154, PPP1R15B, ANO5, PRAM1, NEK11, PNN, KCNA2,
USP25, ZNF606-AS1, PFN3, CCDC70, BHLHE22, METAP1, CCDC86, RPL3, NEK10, BCKDHA, SERPINA4, FSD1L, FSIP1, AKIRIN2, VPS37C, CRAT, CDK2AP1, RPS15A, ALDH1B1, SUV39H2, DCST2, DCST1, GRID2, SLC25A37, CACNA1C,
OLFML2B, ZNF180, COL5A2, ATP13A4, SSC4D, HNRNPC, STRIP1, ARAF, BCCIP, MBD4, VPS72, SEPTIN7, SULT2B1, SPADH, VSTM2A, PPP1R3F, GPRC5D, USP51, TRANK1, TUBA1A, CHMP4B, UBL4B, KCNK5, NFIA, GPR45,
FUT7, BPIFB3, CAPNS2, HIGD2B, BBS4, KRTAP10-7, LETM2, PCGF5, OGN, CCNA2, SLC29A3, HOXD4, CT45A7, DPP7, CNOT12, NDUFA10, ARGLU1, RBM14-RBM4, HIGD1C, PPARGC1B, STXBP2, AKR1C1, ATXN1, XCL2, KBTBD4,
SUGT1, OR5AP2, LCNL1, DHCR7, POTEF, LRIF1, GJA9, RPRD1A, RPS6KB2, PRR14, OR1J1, MPZ, RPS17, KRTAP10-5, QKI, ERVW-1, FIG4, IMPACT, TUBB3, TRAM1L1, LYZL6, RESF1, PTPRD, PLS3, MUSK,
ASDURF, PKD1L2, FAM114A2, MFAP3, STK40, C2CD2L, MOSPD3, COX10, PHYHIPL, BCL11B, KRT2, SVBP, CT55, GREM2, AIDA, SUPT20H, AKAP11, IGFN1, OR5M10, MAP2K7, C1QL4, GPN2, IL1A, TTLL3, SPOCK1,
ARHGAP8, NEXN, GARIN5A, PAFAH1B2, ETFBKMT, ACKR1, KLHL40, CASP4, OR11H12, BRD8, KIF20A, HSPA4L, TMBIM4, OGT, CABS1, FKBPL, RTP5, EIF1AX, ABLIM1, LMNB2, ADGRG5, APBB3, SLC35A4, LORICRIN, FEM1C,
THSD7B, OR6A2, GFM1, CLASP2, MRPS10, NFX1, APOBEC2, PRDM11, IL7R, GML, GALNT9, BOLA2B, SAMD13, SLC25A21, NKPD1, HOGA1, LCK, PRELID2, ERLEC1, FGGY, SMIM40, TAFA2, SPTY2D1, HSPD1, ERMAP,
C1QTNF5, CUEDC1, VCPKMT, CEMIP2, SMOX, RBM15, FAXDC2, PSMD13, SIRT3, RPUSD3, CEP20, KRTAP12-2, POLG2, HOXA2, OR52B2, SLC25A45, MLLT3, ZMYM5, SULT1C4, ASMTL, PMEPA1, FNTA, OR10AC1, GLS2, ARL2,
GBP7, PPP1R3D, PADI1, LIPE, SORBS3, IGSF23, MTRES1, TTC13, ARV1, GNRH2, CRTC3, IKBKG, TMEM252, AAR2, EDAR, RNF113A, INHBE, OR1J2, PDHX, PSMB5, ORM2, IGHMBP2, MRPL21, CD99, CYP11B1,
NKIRAS2, SLC30A3, KIF7, ZNF652, CYP2R1, DEFB105B, DOK3, RPS28, SP8, OR12D3, WNT5A, ABCA13, CSNK1A1L, COA4, PISD, PRR23D2, RANBP1, POLDIP2, HEXB, ADGRG7, DYNC1LI2, MSANTD5, ARMS2, ABHD11, CCDC136,
ARHGAP29, MRPL47, NDUFB5, RGPD3, ENOPH1, HNRNPDL, ATP10D, FAM76A, AP2B1, KLHL36, CGNL1, ORMDL1, OR2H1, OR11A1, SLC24A4, CHRNA6, SEC61A1, PLXNA1, IQUB, PRAC1, EIF2S2, BRINP2, RPS2, FMNL1, ORM1,
SUV39H1, CASTOR2, ODF4, SLITRK3, CSNK1G3, GTPBP8, CROCC, ELANE, ANGPT1, GABBR1, STAG3, NUB1, SERBP1, ZNF583, NT5E, MRPL37, CLVS2, LYPD4, ANKRD44, GGA1, KPNA5, BPIFC, E2F4, POLR2L, SPOPL,
KCTD14, CYP2A7, BPNT1, PLEKHG5, TTLL2, INHBA, RTF2, SRRM5, EFHD2, ZNF18, FKBP4, NAXD, CHID1, FHL2, IFNA13, LCE7A, PHF8, TSR2, MGST3, TIGD1, SCIN, PPCDC, SRCAP, PPP2R2B, TMEM186,
OR5C1, RHEB, PITX2, HES5, POLR2J3, CXCL10, PPP1R16B, SPSB4, PYDC1, HOXA3, TMEM276, KLHDC4, TMT1B, MMD2, SPACA5, DZANK1, SPRR3, ASB7, MMP1, OR1N1, DEFB108B, UBL7, SMDT1, TUSC3, AMMECR1,
TGM4, GNG5B, CDH19, PTPN6, NOTCH2NLB, RCAN1, OR52B4, FAM90A23, FAM90A7, FAM90A12, FAM90A11, FAM90A22, LHFPL5, UBA5, APOD, SLC26A6, BMP15, TRDN, MPP2, LYRM9, AWAT1, TFRC, IGSF6, PTBP2, WDR26,
IDH3G, RNF222, LRRC8D, GABRP, HTR3B, AKAP4, ACTMAP, ARSI, TAS2R5, OSGEPL1, INSL5, SNX11, PUF60, SLC66A2, KRABD3, ELK4, NXF3, COX7B2, RAB40A, CST7, BBS7, OCSTAMP, P2RX7, SLC30A10, PCDHA7,
PSMC4, PPP2R3C, ANKRD13D, STX6, FOXM1, TULP3, ACTL9, TSPY2, POLDIP3, DAPK3, MYL6, TMEM150A, RGL4, MROH6, IL9R, RDH10, VSTM2B, SLC38A3, ADCK1, EXOC8, P3R3URF, LNCEGFL7OS, ID1, NDUFAF3, AKR1C3,
SFT2D2, PI4KB, ADORA3, HOXD1, GBA3, CEACAM16, GLI4, EIF4E3, CCDC34, MITD1, SEMA3B, MRPL30, LFNG, ITGAE, NELL2, GNB1L, RTL10, SYNGR1, SHOC1, KRTAP4-4, SLC2A6, PSD3, PPP4R3C, ZNF66, MYT1,
PRX, ZCCHC17, CRTAC1, TMEM209, ADA2, DIMT1, APPBP2, NLRP2, NLGN2, COL3A1, TNFRSF11A, SHBG, AP2S1, CLDN17, ZNF92, LRP11, MCM10, CCL2, PRORP, ZDHHC5, SERPINB6, USP17L30, USP17L28, USP17L23, USP17L5,
USP17L29, USP17L26, USP17L27, USP17L24, USP17L25, USP17L15, USP17L13, USP17L11, USP17L18, HPGDS, TRIQK, TXNDC2, PHKG2, DNAJC18, DUSP28, DDTL, SLC22A17, CTAGE8, B3GNT7, MAP3K11, PCNX3, OR52E8, ANAPC15, MOGAT1, HSBP1,
KANSL3, ARPC4-TTLL3, IPO5, SLF2, DCP1B, RAD9B, TBX15, SOS1, CPXCR1, CTSL, SCN4A, IFI27, NIP7, MPPED1, SYN1, YTHDC1, ANKRD61, FAM111B, PLA2G12B, ABHD17A, TRPC5OS, CFB, SPSB2, DYNLRB2, GALNT15,
PCOLCE2, BBS9, DOK7, DNAJC1, SRC, STON1-GTF2A1L, DEFB124, RHNO1, NIN, KPNA3, SOCS3, RBMY1D, PARP8, BUB1B-PAK6, MINDY2, ZNF445, ERAP2, TDP1, MRM1, ERVMER34-1, PLB1, TMEM185B, COL10A1, AGXT, A2M,
SPINK5, ARFGAP3, ELOVL1, USP20, CDK5R2, SNRNP35, ANKRD6, SLC23A1, JTB, MPO, MEGF10, CHMP1A, SPATA33, MADD, VWF, OAS2, KCNJ12, COMMD4, ZSWIM6, MYOM1, TNNI1, TENM1, ZSWIM8, LCP2, BPIFB2,
SAMD8, ZNF132, SZT2, MED8, SPAG11B, PRB2, ARHGEF10, GPHRA, ZNF197, ATG13, ZP4, SAE1, SPESP1, NFYB, RPS11, COLEC11, ARID4A, ARMH4, MRPS18B, RBMX, ATG4B, THAP4, SEC22A, DYRK1B, URM1,
PSMB4, CXXC1, TOMM40L, MED29, RAD21, RNF26, TIAL1, UBIAD1, CFAP119, MMAB, PPP1CC, CDC37L1, MUSTN1, TNFAIP8, EIF4A1, SLC22A5, TM9SF4, SMARCD1, CDAN1, DNAH17, ASH1L, MSTO1, DDX25, PUS3, GAS2L2,
GGA3, ABHD1, KIF15, AP1M2, DHX15, FUBP1, GIPC2, HSPA8, DNAJC30, NTMT1, TTF1, FIZ1, YIPF3, HNF1A, SCGB3A2, ISCA2, SLC6A14, CHRNA1, TAF7L, MANF, CUX1, SFT2D3, DNAJA3, MAGEB6B, MREG,
SERTAD3, NDUFA9, AKAP3, URI1, FAM181A, PLPBP, PSPC1, NWD2, SRRM4, SPATA31D4, SPATA31D3, NFKBIL1, CERCAM, CD96, PLCL2, ODF1, OXA1L, SCYL3, SSU72L2, TAF5, PSMA7, L3MBTL2, UNC5B, HTRA1, HNRNPD,
GNAI2, UBE2J2, KRT28, RBM48, KMT5B, SERPINA5, TCL1A, ZNF606, RPRML, OR1J4, ACTR8, RNF114, ADAM23, MRPS35, MAEA, MUC16, SLC6A16, TIA1, PPP1R35, SMIM35, EEF1B2, NDUFS1, TOP1MT, CAB39L, SETDB2,
QTRT1, NDUFS8, OTOL1, ESCO1, ALDH3B1, TP53BP1, FHIT, BOP1, GRHL3, KCNMB3, PLEKHM3, SLC25A12, METAP1D, FANCD2OS, PRIM2, NCAPH2, BCL7B, ANOS1, MAT2A, KCNA1, EPX, BRMS1L, OR5D13, TRIM49B, GALNT11,
GAL3ST1, TRIM5, OR56A3, ZNF532, CTDSP1, KIAA1328, CD3E, LITAF, CEP95, MAP7D1, ENPP2, ZNF326, CT45A10, TOR1AIP2, NR1H4, NCOA3, PUM2, TOPORS, CENPH, LGMN, STRN4, ECM2, PICK1, ST7L, STIP1,
AK9, RASSF10, EIF5, PPM1N, ZNF518A, SRRT, RNF169, TANGO6, SMIM9, SMIM12, CGRRF1, ARPP19, GSDMB, CD99L2, ATP10B, IL17B, NAP1L2, CENPV, NOLC1, CELSR3, PRKCA, FBXW10B, OR52W1, BNIP1, ZNF891,
ZNF10, MTMR1, KIF22, GRB7, RPL32, PDE6A, SEC23B, OSCAR, NDUFA3, BATF, SSX3, PDGFRL, PRPH2, GNG3, ZNF747, RPIA, EIF2AK3, APOBEC3C, EMC6, TAX1BP3, SERPINE2, RBFOX1, ILF3, BROX, TMEM86B,
GPNMB, RMI1, MDH2, TBPL1, SH2D2A, KRT76, DET1, FAM174B, WBP2NL, ABCE1, CSNK2B, MAGIX, CRNKL1, HAUS2, THAP1, KCTD4, RUFY1, COASY, PARP10, ZNF256, DUSP13A, TAB2, LENG8, TMCO5A, CYB5R5,
PLEKHF2, BPHL, TBL3, ZNF23, SMIM26, COPS7A, DDX47, TRIM49C, ZNF175, RXRB, SLC35G4, CCNI, MECOM, DTX3, DMRT3, CDCA3, SNRPN, STUB1, GORASP2, BASP1, SNRNP200, RHBDL3, CCDC92, LRRC8A, TMEM51,
VPS8, LDLRAD1, LAS1L, SAMSN1, FAM13B, CYP19A1, BMP7, RPTOR, OR2M2, HBQ1, ARHGEF40, UFC1, IL38, CDH9, TAAR2, SEPTIN11, HYPK, EIF3F, EMC10, CTNND1, BTBD18, MRPL40, VTA1, TOP2A, RAPH1,
USP1, HIPK1, GMPS, LIPC, LTO1, NCAPG, NCEH1, USP46, PPP1R7, PDLIM3, SSTR5, RHOD, PVALB, PPM1B, F2RL2, NDUFAB1, ST8SIA3, RLIM, SH3BP5, GHITM, MAP2K2, ZCCHC3, PMM1, KCNJ13, CSDC2,
PMEL, PIN4, HYLS1, ZC2HC1B, FAM181B, APBA2, MYH4, XNDC1N, GALNS, MUCL1, TMEM116, PHF3, TSPOAP1, DNAL1, RLF, GPATCH2L, SOSTDC1, FYCO1, ZNF727, TACR2, CDC23, COL15A1, ALKBH2, HSPA4, ALDH6A1,
CFAP251, MAPT, ATXN3, GLT8D2, HCFC2, GFI1B, DDA1, ABHD8, SLC5A8, GPR151, COL16A1, GABRA2, PXDNL, SRP9, IFNB1, PNMA3, ASF1A, SLC35A3, MRPL13, SLC27A5, PDE1B, TARS1, RSRC2, KNTC1, TMEM80,
GFRA4, YAE1, MED13, GNPDA2, GATA1, OR4K3, MED28, ANKEF1, HAUS7, MFSD11, KIAA1217, RPL31, ZNF559-ZNF177, HCAR3, FCRL6, SAXO6, COPS8, AK1, GNAS, FGF23, LHFPL1, BSN, BTN3A3, IL13RA2, EIF5AL1,
GPR171, GAREM2, SLC7A6OS, PRMT7, TEAD2, TRIP4, PCLAF, TRAPPC4, RPS25, SVOPL, CHODL, IGIP, HMGN2, SEL1L, SLCO6A1, RPGRIP1L, PEX12, NAGA, NPB, HAUS6, TEDC2, KRT84, CXCL12, PNMA6F, KLK13,
KRTAP10-3, MRPS26, MRPL1, PLEKHM2, POLL, ID3, LELP1, CLCN6, CCKAR, GLOD5, SLC25A24, INPPL1, FUT8, OR8D2, LAMC3, B4GALT3, TIMM50, SPATA31D1, SMG5, TMEM79, ICAM1, ATRIP, CRYGD, ILKAP, DEFA5,
ATPAF1, PLAGL1, ATAD3B, OR10G6, PEX26, TCN2, PES1, HMBS, BTN2A1, HOXC5, RNF103-CHMP3, TRIM60, SPRED3, ADGRL4, PIGV, NYNRIN, RBBP5, LY6D, PCP4, LIAS, RPL9, UQCRQ, ANTXR1, MYBPC2, RDH8,
ZNF561, SETSIP, NGDN, SRFBP1, LYPLA2, APOBEC3G, NAGLU, EEF2, SMAD3, TM4SF1, FRG2C, SMTNL1, KRTAP5-2, ZNF431, OTUD5, CROCC2, PEX5, TOM1, FLVCR1, SLC20A1, RASL10A, LARP4B, ZNF595, FLII, TCEAL7,
NUDC, SACK1E, UTP14A, WDR88, GJD4, SPRR1B, ZNF135, GDF2, VMA21, SERINC3, CD101, IARS1, PPP1R17, ZFP37, CCP110, CCS, PDK4, TRIM61, FADD, NR1D2, SLC13A5, ST20-MTHFS, DLX4, DNAJC5G, REPS2,
SBNO1, CEP350, DNAJC15, HTR1A, HINT2, WDR44, FZD5, CD2, KCNN1, TXNL4B, FUT6, CCL1, PGAP6, PARP15, CTSZ, CCDC194, PRPF3, C1S, CPAP, TSSC4, CYP11B2, TTC33, NDUFA7, RPS6KA6, FMN2,
PRND, NTSR2, PRKCD, VPS51, CATSPERH, RNF19A, NPLOC4, EXOSC2, ZNF317, CCDC91, PPP2CB, PCDH11X, PCDH11Y, RPL41, GHRHR, HSFX3, GPR146, SNORC, ADAM19, UBE2Z, FSTL4, IL18, UQCRB, NAPEPLD, IGFL1,
ZG16, MAS1L, MTERF4, VPS53, RASGEF1B, PRH1, TAS2R14, NECTIN4, ZNF75D, ZNF449, ADPRHL1, DMD, GGT1, DRAXIN, OSGIN1, CEP83, OSBP2, RCBTB1, OR11H1, HTR3D, PPTC7, CLDN20, RORA, PRKD2, ARID3C,
FAM90A10, FAM90A19, PATJ, CHD9, FFAR1, OR10A2, ZNF664, ADAM7, IL20RB, AARS2, PRMT6, BPIFA1, LAMB3, OGFRL1, RBPJL, P4HB, CLEC18B, SNTG1, MRPL44, NLRC3, MFF, TLX3, OPN1SW, ZNF311, STRADA,
CHRD, BPI, LIN7B, DIXDC1, TCEAL6, TMEM147, LCE4A, SNX20, SEMA4F, OR2T1, DUSP3, SFTPA2, FAM174A, SRBD1, ADARB2, CD28, RTRAF, TF, CUBN, BCL2L10, SLX4IP, NHS, IL17RB, CYP11A1, CCNJL,
EXOSC4, TMPRSS9, SATB2, CFAP299, PRSS22, ANP32B, TMEM260, PIMREG, DMRTC2, NPIPA8, BRSK1, TRAIP, ZAP70, ATP1B2, RNF225, NELFE, SKIC2, PACSIN2, PRAC2, SYT9, YIPF4, DENND6A, MAGEA12, E2F8, CSAG1,
EFCAB6, COMMD8, TUFM, SH2B1, QRFP, TYRO3, PLA2G4B, SCLY, PYDC2, TRIM64B, IGFBP5, LRRC55, ANKS4B, BNIPL, TRIML2, SLCO4A1, HSFY2, KRTAP12-1, CELA2B, ZNF385C, GNRH1, FCER1G, SPIRE1, CALCOCO1, KANSL1,
DHX36, UBN2, CFAP92, AZIN2, NEUROD4, WDR33, DNAI7, OR8K3, EPDR1, EML1, CCDC22, ZDHHC7, PLA2G4F, TOP1, INSL4, CADPS, CCR6, TBC1D25, HOXA10, TRPC4AP, HOXA10-HOXA9, DEFB131B, HIRIP3, MXD4, SECTM1,
UGGT1, ZNF354A, H1-7, VPS28, HADHA, MAP2K4, PRAMEF33, SPAAR, FAM209B, PSKH1, TBC1D10C, PMS1, SDK1, ECD, GIMAP4, TMEM62, ZC3H13, DAZ1, WASL-DT, TXNIP, LINS1, SCARB2, EMB, SLC1A4, TMEM69,
GPBP1L1, LAMA4, LXN, CCR5AS, OR52P1, TAF1L, LDLR, WASHC2A, WASHC2C, DUSP18, ZRANB2, ZFAND1, RETNLB, TK1, ANGPTL2, AFMID, LINGO4, SGCD, MLYCD, FGF20, SMR3A, APCDD1L, CDKN2AIP, CRYGB, INS-IGF2,
INS, CIBAR2, CLEC1B, ZNF83, KRTAP19-7, DNAAF3, P4HTM, CCDC15, TADA1, TNNT3, RASA2, MMP14, NOXRED1, KRTDAP, ABCC10, MUC13, CSNK1A1, CLMN, UEVLD, MISFA, OR4C5, SYNGR4, HFM1, TMEM143, MED21,
APOBEC3D, WDR77, BOD1, MUC19, CD4, MRPL17, AKR7A3, AKR7L, IL31, TOP3A, SLC30A1, OLIG2, NANOGNB, PLPPR2, POLR3F, HDHD5, ISX, RNF207, CRY1, COX7B, SCYL1, MTNR1B, KDM4C, GJD3, PFKFB4,
CIMIP1, MLIP, TRIM2, ADTRP, H2BC26, NDUFA1, SPMIP2, CCDC88B, SHISAL1, CCL18, P4HA1, OR51B4, SERPIND1, FGF16, CDV3, HABP4, TRPV1, UVRAG, NBPF20, NYX, CDK18, TNFRSF9, ZNF609, ABTB3, BTLA,
GTPBP1, ARHGEF15, NR2C2AP, NUDT15, SUCLA2, PAQR6, ASGR2, TMEM244, TUBG1, TAS2R60, CPA5, LRRTM4, UBE3C, GOLGA8S, GOLGA8F, TNFRSF13B, KCNK7, EHBP1L1, RAG1, F3, NAALADL1, ANKK1, ORAI3, GJA10, GAB3,
CHCHD1, NADSYN1, TIMP3, INTS8, NUP107, ARGFX, TMEM233, PNLIPRP2, RCSD1, EIF2B5, PCDH9, CNGA3, POF1B, WFDC12, VMA12, AP2A1, CACHD1, EFCAB10, OR4X1, LEFTY1, REG3G, KIF2B, PHOX2B, PPP1R1B, PRNP,
SLC18B1, TMEM87A, GP9, NOL10, ZNF492, GEMIN8, EFCAB8, REPS1, ASB14, PHKB, E2F1, PCYOX1L, TRIM14, CDC42EP1, SPINK14, DAGLB, SMPX, DMRTB1, OR8H3, FAM187B, TIGAR, CLDN10, NSD1, SLC19A1, HSPA12A,
RBM45, MPL, CPA4, MAPK13, EIF3B, ADH7, HNRNPA1L2, AGBL2, RAB27A, CYP2J2, PIGBOS1, FASTKD1, TANK, PCDHA4, CD44, ATMIN, VTN, GCNT7, PAPPA2, PTCRA, LDHD, TAS2R16, SSBP4, SCO2, CIMIP2C,
PTAR1, ZNF345, SLC25A19, KLRC2, NBPF15, TEX29, PSMG1, MS4A1, CENPO, SLC9A9, PTRHD1, CDH13, PYDC5, KLHL8, THOC6, TMC3, CCDC28B, SFI1, CHCHD10, TMEM184B, AGAP6, SAMD10, FAM228A, MAFK, SCOC,
SLC9A1, PRICKLE2, HTR3A, KIF19, DDX24, IFI27L1, TMEM47, SOCS4, LEMD1, ZNF829, ZNF568, SOCS5, TOPBP1, EIF4G2, POLR1A, IZUMO4, MOB3A, ENTREP2, FAM90A24, PPP3CA, GPRIN1, FCN3, PHF12, SSBP3, CASP7,
P2RY4, KANSL2, LRRC24, HIC1, PPARGC1A, KCNAB2, GID8, NCKAP1L, LIPJ, COX7A2, OR4A5, SLC36A2, PTPN2, ORMDL3, ROPN1, HAGHL, OR1K1, CCDC77, AP4B1, KDM5A, IL17F, FBXO5, SARDH, ZNF783, DRC7,
SORT1, CXCL8, ATOSA, CMPK1, CSF2RB, ZKSCAN1, SFTA2, SERP1, SPATA13, DHX9, AREG, SNX4, SMIM47, KCNK16, TMIGD1, PCDHA2, CCDC177, CHURC1-FNTB, CDK11A, DBX1, IFT80, FBXO10, MON1A, KDM4E, APOBR,
TENT5A, CR1L, TRMT6, NCBP3, EID1, SYNE2, CPSF4, GJB2, UROS, MFAP3L, INKA2, MLLT6, NPPA, ERC2, USB1, DGAT2, ITPRIP, GLT8D1, ARIH1, CSF2, TAC3, USP17L1, CLCN7, BTG2, DMPK,
OR8G3, SPHK1, GSG1L, CYSLTR2, ZFP3, MRPL24, ZNF790, FAM90A26, GP2, POC1A, CRYL1, MIURF, ACKR5, DTD1, HARS1, MAFF, RCAN2, LMOD1, SIVA1, DKK4, FAM161A, IFT70A, ITPRIPL1, MEGF6, BLOC1S4,
ABLIM3, XPNPEP3, PDCL3, THRAP3, VCF1, POPDC1, EIF3D, F2RL3, SHISA8, LKAAEAR1, HOXB9, CDCA7L, PPP1R3E, CRKL, ZNF112, SCARA5, SAXO1, RRAGA, BOLA1, H2AC21, FTL, GPR15LG, USP53, INTS6L, SLC35A1,
C1QBP, FBXO48, CLPS, MYO1F, H2BW1, ANKRD49, SPNS1, MRE11, KRTAP21-3, MAGOHB, APH1B, ALPK3, TAGLN3, DSN1, ALG1L2, ADAMTS13, TMEM218, PTK6, CALHM1, PLAA, DPEP3, HIC2, PM20D1, LANCL1, CHRNA9,
TPM1, KIZ, METTL24, KLKB1, FXYD7, TSPAN1, SEC22B, LPAR2, RMDN1, CPNE3, CEBPZOS, TMSB4X, SHANK2, GRM1, MS4A15, GPR75, JPH3, POLR1B, CACNA1A, NAA40, HTR1E, CBFB, SLC35F6, DPT, CD1B,
CENPA, GPAT3, RNF148, ZNF85, ARMCX1, SARNP, KRTAP15-1, SLC9C2, CTSF, MARCHF1, ZDHHC22, ANKLE2, AP1M1, MYMK, YBX2, METTL25, MOB1A, RPL21, INSL6, MYOCD, TYK2, DHX29, MTREX, TGM2, ZNF107,
CCNB3, CCDC88A, MOGAT2, TGFBR2, DUSP2, NBPF19, SLFN12L, TLX1, EGR4, RMND5B, MMP21, ADSS1, TAFAZZIN, KRTAP19-2, CD163, PPP1R2C, SLC17A3, ANKRD37, KHNYN, RAD54L, ZNF444, TPRA1, ANKRD52, NUDT21, OBP2B,
TEDC1, GNB1, CCNL1, RCN3, KIAA0513, IL34, EIF3I, CPEB3, IL33R, DNPEP, SLAMF7, MED7, SACS, ZFPM2, CPOX, GPD1, OR6B2, PSRC1, LTV1, HIRA, KLK2, PGAP1, MYH11, MAJIN, OR14I1,
OR6X1, HID1, HTR1F, SLC16A9, STOML1, PML, FAM171B, TAL1, CILP, SPATA6, TREML4, XCR1, NXPE4, CAPN11, POGLUT3, TTC34, SMKR1, SUPV3L1, MAPK8IP3, PXMP2, LNPK, ZSCAN1, UAP1, SLC15A4, PIK3C3,
CEBPA, MTERF1, CMBL, BDH1, LOC101928965, UNC5D, ACSM5, OGFOD1, MS4A2, DNASE2B, DDX11, ZNF79, USP17L22, USP17L20, OR10J1, TOGARAM1, STK25, BUB1B, TTYH2, PHF14, ZBTB4, POLR2A, AP3B2, CC2D2B, SLC9A7,
MRI1, BMP6, EIF4E2, GNAL, TYW5, RNASEH2A, SERPINA2, DPM1, MOCS3, SPOUT1, TMEM11, PIP4P1, SERPINA6, TRAPPC14, KBTBD6, GIGYF2, HNRNPLL, DNAJC24, DCDC1, HS6ST1, F8A3, PRKDC, ADAT1, MCM4, SVEP1,
TNFRSF25, NIPAL2, SYCP2, FUCA1, SPRR2A, RAB11FIP1, SERINC4, GJA8, JMJD4, BPIFB4, FCGBP, TP53INP2, RPL39, KAT8, MC2R, CIBAR1, OR10Q1, LMOD2, LRRIQ4, TFAM, P2RX1, TAS2R8, PRSS50, AKAP5, ACKR4,
LRRC63, TOX4, ZNF682, MRPS5, DRD5, DEUP1, LINC02893, MSRB3, LMTK1, PVALEF, RNASE2, SPRTN, OR9Q1, ORMDL2, ESM1, ACADL, ATG4A, SPATA45, CHORDC1, LCN2, TWF1, TMEM179, PHAX, MYO15A, PARP14,
OR56A1, SAMD15, MT3, AAGAB, CCDC57, SMIM30, SRSF10, FAM131A, SF3B5, IRGQ, CHAMP1, SIPA1, SULT1E1, MS4A6E, MFSD8, OR4C46, KLF10, OR2F2, ASB16, IFT140, ACP6, MSANTD3-TMEFF1, MVB12A, BST2, FIS1,
CCND1, POMGNT1, KRT79, MYCBP2, WDR75, SPINT4, PSMC5, TSPY8, TSPY4, TSPY9, GCC1, IL17RE, ROGDI, TRABD, KIF21A, ETFA, CXCL6, GTF2IRD2B, TUNAR, ZNF581, ZNF580, GSR, NSG2, OR52E2, ATP8A1,
SFSWAP, TOP3B, CLN6, LHFPL3, KCNK15, SELENOH, MAP6, BMPR1A, KBTBD7, RPS19BP1, SPOCK3, FPR1, ZNF30, DPYSL2, PNMA2, PAH, TSR3, CAGE1, SERPINA12, PDE4D, DCAKD, TBX21, MCM3AP, FZD9, AIRIM,
SNAI3, DYNC2H1, MEI1, TBL1XR1, FAM170B, CYP2D7, SLC19A2, ETV7, ACBD3, ABTB2, TOMM40, KLRD1, DEFB131A, MEF2A, SPOCK2, NOSTRIN, GABRG2, AMPH, HOXB6, OTP, KRT17, KRT86, GNG14, LIPH, CHI3L2,
ADAM15, ATXN7L3B, POU6F1, RLBP1, PTPN13, FBN2, CHRM1, SNPH, HLF, KPLCE, SLC6A8, LY96, QRICH2, CD164, HMGCS2, GRPR, DZIP1L, EFCAB11, DNAJC5, GPR132, SORCS1, MAP3K8, SNRPA1, ZCCHC8, SRSF4,
PSMA8, BSND, TTC5, CYP4F22, STIM2, USP19, PRRT1B, KRTAP2-3, RNF4, TELO2, TTC16, AADACL3, TM4SF19, ZHX1, TMEM232, ECRG4, CXCR3, PNPLA2, FZD10, ABCG5, DND1, TPT1, TPSG1, SERINC2, MKLN1
